# GOBP_REGULATION_OF_HETEROCHROMATIN_ORGANIZATION

Organism: Homo sapiens
Source: MSigDB 2026.2.Hs, GO biological process

regulation of heterochromatin organization

Members (16):
- ASB7 (ankyrin repeat and SOCS box containing 7)
- BAZ1A (bromodomain adjacent to zinc finger domain 1A)
- CDK1 (cyclin dependent kinase 1)
- CDK2 (cyclin dependent kinase 2)
- CFDP1 (chromatin remodeling protein CFDP1)
- DNMT3L (DNA methyltransferase 3 like)
- DYRK1A (dual specificity tyrosine phosphorylation regulated kinase 1A)
- ELANE (elastase, neutrophil expressed)
- ERI1 (exoribonuclease 1)
- ERI2 (ERI1 exoribonuclease family member 2)
- ERI3 (ERI1 exoribonuclease family member 3)
- KMT2A (lysine methyltransferase 2A)
- PADI4 (peptidyl arginine deiminase 4)
- PHF2 (PHD finger protein 2)
- PHF8 (PHD finger protein 8)
- TPR (translocated promoter region, nuclear basket protein)

Exact source: GO:0120261
